# cell recognition

Organism: Canis lupus familiaris
Source: Gene Ontology annotations
Aspect: biological process
Evidence codes: IBA biological aspect of ancestor; IEA electronic annotation

The process in which a cell in an organism interprets its surroundings.

Genes annotated directly (2):
- CADM1 (cell adhesion molecule 1): involved in, IBA; IEA
- CRTAM (cytotoxic and regulatory T cell molecule): involved in, IBA; IEA

Further genes annotated to more specific terms (59):
- ZPBP (zona pellucida binding protein)
- COLEC12 (collectin subfamily member 12)
- GAP43 (growth associated protein 43)
- A0A8I3N5K8
- DSCAML1 (DS cell adhesion molecule like 1)
- A0A8I3MHS7
- IZUMO1R (IZUMO1 receptor, JUNO)
- MYOT (myotilin)
- TMEM81 (transmembrane protein 81)
- EPHB2 (EPH receptor B2)
- DSCAM (DS cell adhesion molecule)
- LOC476816 (folate receptor beta)
- TEX101 (testis expressed 101)
- LOC607729 (A disintegrin and metallopeptidase domain 3-like)
- FER1L5 (fer-1 like family member 5)
- EPHB3 (EPH receptor B3)
- PTK7 (protein tyrosine kinase 7 (inactive))
- A0A8I3NU22
- ROBO1 (roundabout guidance receptor 1)
- CLEC7A (C-type lectin domain containing 7A)
- IZUMO1 (izumo sperm-oocyte fusion 1)
- ZP2 (zona pellucida glycoprotein 2)
- ADAM1A (ADAM metallopeptidase domain 1A)
- SPA17 (sperm autoantigenic protein 17)
- FETUB (fetuin B)
- NPTN (neuroplastin)
- LOC119875695 (cytochrome P450 11B1, mitochondrial-like)
- PRF1 (perforin 1)
- LOC475575 (A disintegrin and metallopeptidase domain 3-like)
- LOC609612 (folate receptor alpha)
- CDK5R1 (cyclin dependent kinase 5 regulatory subunit 1)
- FREY1 (Frey regulator of sperm-oocyte fusion 1)
- EPHA4 (EPH receptor A4)
- CD9 (CD9 molecule)
- LOC482849
- SPACA4 (sperm acrosome associated 4)
- PLXND1 (plexin D1)
- ST6GALNAC6 (ST6 N-acetylgalactosaminide alpha-2,6-sialyltransferase 6)
- SCARB1 (scavenger receptor class B member 1)
- ZP3 (zona pellucida glycoprotein 3)
- ZP4 (zona pellucida glycoprotein 4)
- CRTAC1 (cartilage acidic protein 1)
- ROBO4 (roundabout guidance receptor 4)
- CNTN6 (contactin 6)
- RTN4 (reticulon 4)
- ADAM18 (ADAM metallopeptidase domain 18)
- DCST1 (DC-STAMP domain containing 1)
- NRCAM (neuronal cell adhesion molecule)
- ADAM2 (ADAM metallopeptidase domain 2)
- BSG (basigin)
- ZPBP2 (zona pellucida binding protein 2)
- LOC119881742 (receptor-type tyrosine-protein phosphatase F-like)
- LOC119877581 (disintegrin and metalloproteinase domain-containing protein 1a-like)
- ADGRB1 (adhesion G protein-coupled receptor B1)
- CNTN2 (contactin 2)
- SPACA6 (sperm acrosome associated 6)
- CD6 (CD6 molecule)
- PRSS55 (serine protease 55)
- ARHGAP35 (Rho GTPase activating protein 35)

Identifier: GO:0008037
Synonyms: recognition of surroundings by cell
Parent terms: is a cellular process
Child terms with annotated genes: phagocytosis, recognition (4); neuron recognition (21); cell-cell recognition (34)
